myasthenia gravis
Drosophila melanogaster, Alliance of Genome Resources disease annotations

An autoimmune disease of the nervous system that has material basis in antibodies to acetylcholine receptors at the neuromuscular junction, has symptom ptosis, has symptom diplopia, has symptom dysphagia, has symptom dysarthria, has symptom muscle weakness and has symptom shortness of breath.

Identifier: DOID:437
Synonyms: generalized myasthenia gravis
Parent terms: is a autoimmune disease of musculoskeletal system; is a autoimmune disease of peripheral nervous system; is a neuromuscular junction disease
Child terms with annotated genes: congenital myasthenic syndrome 6 (1)
Evidence codes: IEA electronic annotation

Associated genes (15):
- Ace (Acetylcholine esterase): implicated via orthology, IEA based on ACHE (Hsa)
- Arpc5 (Actin-related protein 2/3 complex, subunit 5): marker via orthology, IEA based on Arpc5 (Rno)
- CG1909 (uncharacterized protein): marker via orthology, IEA based on Rapsn (Rno)
- CG4757 (uncharacterized protein): implicated via orthology, IEA based on ACHE (Hsa)
- CtsL1 (Cathepsin L1): marker via orthology, IEA based on Ctsl (Rno)
- CtsL4 (Cathepsin L4): marker via orthology, IEA based on Ctsl (Rno)
- Est-P (Esterase P): implicated via orthology, IEA based on ACHE (Hsa)
- Jhedup (Juvenile hormone esterase duplication): implicated via orthology, IEA based on ACHE (Hsa)
- mAChR-A (muscarinic Acetylcholine Receptor, A-type): implicated via orthology, IEA based on CHRM1 (Hsa)
- nAChRalpha3 (nicotinic Acetylcholine Receptor alpha3): implicated via orthology, IEA based on CHRNA1 (Hsa)
- nAChRbeta1 (nicotinic Acetylcholine Receptor beta1): implicated via orthology, IEA based on CHRNA1 (Hsa)
- nau (nautilus): marker via orthology, IEA based on Myog (Rno)
- Nrk (Neurospecific receptor kinase): marker via orthology, IEA based on MUSK (Hsa) | implicated via orthology, IEA based on Musk (Rno)
- Octbeta2R (Octopamine beta2 receptor): implicated via orthology, IEA based on ADRB2 (Hsa)
- Octbeta3R (Octopamine beta3 receptor): implicated via orthology, IEA based on ADRB2 (Hsa)

Further genes annotated to more specific terms (1):
ChAT
